GO term: dendritic cell chemotaxis
Species: Mus musculus
Database: Gene Ontology annotations
Description: The movement of a dendritic cell in response to an external stimulus.
Identifier: GO:0002407
Parent terms: is a leukocyte chemotaxis; is a dendritic cell migration
Child terms with annotated genes: myeloid dendritic cell chemotaxis (4); plasmacytoid dendritic cell chemotaxis (1)
Aspect: biological process
Evidence codes: IDA direct assay; IMP mutant phenotype; ISO sequence orthology

Genes annotated directly (7):
- Ccl19 (C-C motif chemokine ligand 19): involved in, IDA PMID:12200351; IDA PMID:16027136; ISO
- Gpr183 (G protein-coupled receptor 183): involved in, IMP PMID:23502855; IMP PMID:23682316
- Ano6 (anoctamin 6): acts upstream of or within, IMP (occurs in dendritic cell) PMID:23159814
- Ccl21b (C-C motif chemokine ligand 21B (leucine)): involved in, ISO
- Trpm4 (transient receptor potential cation channel, subfamily M, member 4): involved in, IMP PMID:18758465
- Trpm2 (transient receptor potential cation channel, subfamily M, member 2): involved in, IMP PMID:21753080
- Ccl21a (C-C motif chemokine ligand 21 (serine)): involved in, IDA PMID:12200351; ISO

Further genes annotated to more specific terms (4):
- Arhgef5 (Rho guanine nucleotide exchange factor 5)
- Ccr7 (C-C motif chemokine receptor 7)
- Retnlg (resistin like gamma)
- Slamf9 (SLAM family member 9)
